integral component of postsynaptic SER membrane
Homo sapiens, SynGO expert annotations, shown on human orthologs

Parent terms: under postsynaptic SER membrane

Genes annotated directly (1):
- ITPR1 (inositol 1,4,5-trisphosphate receptor type 1): (Intact tissue, Antibody, Electron Microscopy) PMID 1311032
